Disease: autosomal recessive intellectual developmental disorder 27
Species: Xenopus laevis
Database: Alliance of Genome Resources disease annotations
Description: An autosomal recessive intellectual developmental disorder that has material basis in homozygous mutation in the LINS gene (LINS1) on chromosome 15q26.
Identifier: DOID:0081193
Synonyms: INTELLECTUAL DISABILITY, AUTOSOMAL RECESSIVE 27; LINS1-related condition; mental retardation, autosomal recessive 27; MRT27
Parent terms: is a autosomal recessive intellectual developmental disorder
Evidence codes: IEA electronic annotation

Associated genes (1):
- lins1.L (lines homolog 1 L homeolog): implicated via orthology, IEA based on LINS1 (Hsa)
